hydrogen sulfide metabolic process
Homo sapiens, miEAA, miRPathDB GO Biological process mature

microRNAs (4):
hsa-miR-324-5p hsa-miR-4667-5p hsa-miR-4700-5p hsa-miR-8089
